Relations of Homo sapiens TIMM13 in curated interaction databases, through Pathway Commons

TIMM13 interacts with ADRM1 (IntAct) [PMID 16990800]; AFG2B (BioGRID) [PMID 33961781]; AIFM1 (IntAct/BioGRID) [PMID 29568061, 34079125]; AIMP2 (BioGRID) [PMID 31792442]; ALB (IntAct/BioGRID) [PMID 26496610]; ALDH18A1 (BioGRID) [PMID 22939629]; AMBRA1 (BioGRID) [PMID 30166453]; ANAPC4 (BioGRID) [PMID 29549242]; APOO (BioGRID) [PMID 32877691]; ARHGEF7 (IntAct/BioGRID) [PMID 32203420]; AURKA (BioGRID) [PMID 32989298]; AURKAIP1 (IntAct/BioGRID) [PMID 29568061]; BAP1 (BioGRID) [PMID 35446349]; BCKDK (IntAct/BioGRID) [PMID 32707033]; BCL7C (IntAct/BioGRID) [PMID 26496610]; BMI1 (IntAct) [PMID 34316702]; BPHL (BioGRID) [PMID 31536960]; BPTF (IntAct/BioGRID) [PMID 26496610]; C6orf15 (BioGRID) [PMID 33961781]; CAB39 (IntAct/BioGRID) [PMID 17353931]; CAND1 (IntAct/BioGRID) [PMID 21145461]; CAPZA2 (IntAct/BioGRID) [PMID 26496610]; CAPZB (BioGRID) [PMID 35271311]; CDC34 (IntAct) [PMID 19549727]; CDC37 (BioGRID) [PMID 16611982].
TIMM13 interacts with CDK20 (IntAct/BioGRID) [PMID 32707033]; CDT1 (IntAct/BioGRID) [PMID 26496610]; CHCHD4 (IntAct) [PMID 26387864]; CLPB (BioGRID) [PMID 32877691]; CLUAP1 (BioGRID) [PMID 29615496]; COQ8B (IntAct/BioGRID) [PMID 32707033]; COX14 (IntAct/BioGRID) [PMID 29568061]; COX15 (BioGRID) [PMID 32877691]; COX4I1 (IntAct/BioGRID) [PMID 29568061, 34079125]; CPNE1 (BioGRID) [PMID 22939629]; CTSL (BioGRID) [PMID 34709727]; CUL1 (IntAct/BioGRID) [PMID 21145461]; CUL2 (IntAct/BioGRID) [PMID 17353931]; CUL3 (IntAct/BioGRID) [PMID 21145461, 35563538]; DBN1 (IntAct/BioGRID) [PMID 26496610]; DCAF1 (IntAct/BioGRID) [PMID 26496610]; DDRGK1 (BioGRID) [PMID 32807901]; DDX6 (BioGRID) [PMID 26344197]; DIABLO (BioGRID) [PMID 32877691]; DICER1 (IntAct/BioGRID) [PMID 26496610]; DLD (IntAct/BioGRID) [PMID 29128334]; DNM1L (IntAct/BioGRID) [PMID 29128334]; EGLN3 (BioGRID) [PMID 26972000]; ELAVL1 (BioGRID) [PMID 19322201]; EPB41 (IntAct) [PMID 17353931].
TIMM13 interacts with ETV6 (IntAct/BioGRID) [PMID 35140242]; EZR (IntAct/BioGRID) [PMID 26496610]; FGFR3 (IntAct/BioGRID) [PMID 35384245]; FOXA1 (BioGRID) [PMID 30572598]; FOXQ1 (IntAct/BioGRID) [PMID 35140242]; FOXRED1 (BioGRID) [PMID 25678554]; GPATCH8 (IntAct/BioGRID) [PMID 26496610]; H2BC3 (BioGRID) [PMID 27248496]; H4C1 (BioGRID) [PMID 27248496, 30804502]; H4C11 (BioGRID) [PMID 27248496, 30804502]; H4C12 (BioGRID) [PMID 27248496, 30804502]; H4C13 (BioGRID) [PMID 27248496, 30804502]; H4C14 (BioGRID) [PMID 27248496, 30804502]; H4C15 (BioGRID) [PMID 27248496, 30804502]; H4C16 (BioGRID) [PMID 27248496, 30804502]; H4C2 (BioGRID) [PMID 27248496, 30804502]; H4C3 (BioGRID) [PMID 27248496, 30804502]; H4C4 (BioGRID) [PMID 27248496, 30804502]; H4C5 (BioGRID) [PMID 27248496, 30804502]; H4C6 (BioGRID) [PMID 27248496, 30804502]; H4C8 (BioGRID) [PMID 27248496, 30804502]; H4C9 (BioGRID) [PMID 27248496, 30804502]; HDAC1 (IntAct/BioGRID) [PMID 26496610]; HLA-B (IntAct) [PMID 17353931]; HNRNPA2B1 (BioGRID) [PMID 22939629].
TIMM13 interacts with HNRNPH1 (BioGRID) [PMID 26760575]; HSF4 (IntAct/BioGRID) [PMID 25036637]; HSPA5 (IntAct/BioGRID) [PMID 26496610]; HTRA2 (IntAct/BioGRID) [PMID 31617661]; ILF2 (BioGRID) [PMID 22939629]; IMMP1L (IntAct/BioGRID) [PMID 31617661]; IMMP2L (IntAct/BioGRID) [PMID 31617661]; IST1 (BioGRID) [PMID 22863883]; KLF11 (IntAct/BioGRID) [PMID 21988832]; KLF16 (IntAct/BioGRID) [PMID 35140242]; LACTB (IntAct/BioGRID) [PMID 31617661]; LARS2 (BioGRID) [PMID 31536960]; LATS1 (BioGRID) [PMID 35941108]; LCA5 (IntAct/BioGRID) [PMID 26638075]; LLGL1 (IntAct/BioGRID) [PMID 24366813, 26496610]; LLGL2 (BioGRID) [PMID 24366813]; LMNA (BioGRID) [PMID 32344865]; LRP4 (BioGRID) [PMID 31536960]; LRRK2 (IntAct/BioGRID) [PMID 31046837]; LYZL6 (BioGRID) [PMID 33961781]; MAP3K14 (IntAct/BioGRID) [PMID 30833792, 31980649, 32707033]; MAPK15 (IntAct/BioGRID) [PMID 32707033]; MAPRE1 (IntAct) [PMID 26496610]; MAPT (IntAct) [PMID 35063084]; MATR3 (IntAct/BioGRID) [PMID 26496610].
TIMM13 interacts with MDH2 (BioGRID) [PMID 31536960]; MGST3 (IntAct/BioGRID) [PMID 29568061]; MIF (BioGRID) [PMID 26344197]; MOB4 (IntAct/BioGRID) [PMID 17353931]; MRM1 (BioGRID) [PMID 29568061]; MRPL3 (IntAct/BioGRID) [PMID 26496610]; MYC (BioGRID) [PMID 35013218]; MYO1C (IntAct/BioGRID) [PMID 26496610]; NDRG1 (BioGRID) [PMID 26344197]; NEPRO (IntAct/BioGRID) [PMID 26496610]; NUP35 (BioGRID) [PMID 32344865]; NUP43 (BioGRID) [PMID 32344865]; OARD1 (IntAct/BioGRID) [PMID 26496610]; OMA1 (IntAct/BioGRID) [PMID 31617661]; OPA1 (BioGRID) [PMID 32877691]; P2RY6 (IntAct/BioGRID) [PMID 30833792]; PALMD (IntAct/BioGRID) [PMID 26496610]; PARL (IntAct/BioGRID) [PMID 31617661]; PAX7 (IntAct/BioGRID) [PMID 35140242]; PCGF6 (IntAct/BioGRID) [PMID 27705803]; PDK1 (IntAct/BioGRID) [PMID 29568061]; PDYN (IntAct/BioGRID) [PMID 26186194, 28514442, 33961781]; PHB2 (BioGRID) [PMID 34079125]; PIM2 (IntAct/BioGRID) [PMID 26496610]; PLGRKT (IntAct/BioGRID) [PMID 29568061].
TIMM13 interacts with PPT1 (BioGRID) [PMID 26217791]; PRDM1 (IntAct/BioGRID) [PMID 35140242]; PSMD6 (IntAct/BioGRID) [PMID 26496610]; PTBP1 (BioGRID) [PMID 26344197]; PTRH1 (BioGRID) [PMID 33961781]; RAD51 (IntAct/BioGRID) [PMID 17353931]; RASSF8 (IntAct/BioGRID) [PMID 26496610]; RC3H2 (BioGRID) [PMID 30209976]; REL (BioGRID) [PMID 27609421]; RELA (BioGRID) [PMID 27609421]; RHOG (BioGRID) [PMID 31871319]; RNPS1 (IntAct/BioGRID) [PMID 26496610]; RPA3 (IntAct/BioGRID) [PMID 17353931]; RPL24 (BioGRID) [PMID 22939629]; RPS6KB2 (IntAct/BioGRID) [PMID 32707033]; RYBP (IntAct) [PMID 34316702]; SCO1 (IntAct/BioGRID) [PMID 29568061]; SEC23IP (IntAct/BioGRID) [PMID 26496610]; SF3B1 (BioGRID) [PMID 22939629]; SF3B2 (IntAct/BioGRID) [PMID 26496610]; SF3B4 (BioGRID) [PMID 22939629]; SFXN1 (IntAct/BioGRID) [PMID 29568061, 34079125]; SLC15A3 (IntAct/BioGRID) [PMID 30833792]; SLC25A12 (BioGRID) [PMID 32877691]; SLC25A51 (BioGRID) [PMID 32877691].
TIMM13 interacts with SLC25A6 (BioGRID) [PMID 22939629]; SMARCB1 (IntAct) [PMID 30108113]; SNRNP70 (BioGRID) [PMID 29802200]; SNRPA (BioGRID) [PMID 22939629]; SOCS2 (BioGRID) [PMID 28883622]; SOCS6 (BioGRID) [PMID 28883622]; SOD1 (IntAct/BioGRID) [PMID 29128334]; SOX6 (IntAct/BioGRID) [PMID 35140242]; SP7 (IntAct/BioGRID) [PMID 35140242]; STK19 (IntAct/BioGRID) [PMID 32707033]; STPG3 (IntAct/BioGRID) [PMID 28514442, 33961781]; STRADA (IntAct/BioGRID) [PMID 32707033]; STRADB (IntAct/BioGRID) [PMID 32707033]; SURF1 (BioGRID) [PMID 32877691]; TCF7L2 (IntAct/BioGRID) [PMID 30833792]; TIMM10 (BioGRID) [PMID 26344197]; TIMM50 (BioGRID) [PMID 22939629]; TIMM8A (IntAct/BioGRID/HPRD) [PMID 11875042, 11956200, 17353931, 26344197, 33961781]; TIMM8B (IntAct/BioGRID) [PMID 17353931, 26344197]; TIMM9 (BioGRID) [PMID 26344197]; TNIP2 (BioGRID) [PMID 27609421]; TRIB3 (IntAct/BioGRID) [PMID 32707033]; TRMT61B (IntAct/BioGRID) [PMID 29568061]; TST (BioGRID) [PMID 31536960]; TUBG1 (IntAct/BioGRID) [PMID 23443559, 26496610, 29568061].
TIMM13 interacts with TUT7 (IntAct/BioGRID) [PMID 26496610]; USHBP1 (IntAct/BioGRID) [PMID 32296183]; VILL (IntAct/BioGRID) [PMID 28514442]; WDR76 (BioGRID) [PMID 27248496]; WIPI2 (BioGRID) [PMID 22939629]; WWOX (BioGRID) [PMID 30619736]; XRCC3 (IntAct/BioGRID) [PMID 26496610]; YBEY (IntAct/BioGRID) [PMID 28514442, 33961781]; YME1L1 (IntAct/BioGRID) [PMID 31617661]; YWHAZ (IntAct/BioGRID) [PMID 26496610]; ZC3H18 (BioGRID) [PMID 29298432]; ZNF385C (BioGRID) [PMID 33961781]; ZRANB1 (BioGRID) [PMID 35944360].
TIMM13 is in a complex with TIMM23 (CORUM) [PMID 11489896]; TIMM8A (IntAct/CORUM) [PMID 11489896, 14681455]; TIMM8B (IntAct) [PMID 14681455].